microRNA set: AGGAUGC
Species: Mus musculus
Database: miEAA, miRBase Seed family mature

microRNAs (1):
- mmu-miR-6381
